# somatostatin receptor binding

Organism: Homo sapiens
Source: Gene Ontology annotations
Aspect: molecular function
Evidence codes: IEA electronic annotation; ISS sequence or structural similarity

Binding to a somatostatin receptor.

Genes annotated directly (1):
- SHANK1 (SH3 and multiple ankyrin repeat domains 1): enables, ISS; IEA

Identifier: GO:0031877
Parent terms: is a neuropeptide receptor binding
